Human immunodeficiency virus type 1 (isolate YU2): curated Gene Ontology annotations
Source: UniProt-GOA
Evidence codes: IPI physical interaction; ISS sequence or structural similarity

host cell plasma membrane (cellular component, GO:0020002)
- gag (Gag polyprotein): located in, ISS
- env (Envelope glycoprotein gp160): located in, ISS

virion membrane (cellular component, GO:0055036)
- gag: located in, ISS

protein binding (molecular function, GO:0005515)
- gag-pol (Gag-Pol polyprotein): enables, IPI with UniProtKB:P61758 PMID:17698809

clathrin-dependent endocytosis of virus by host cell (biological process, GO:0075512)
- env: involved in, ISS

fusion of virus membrane with host plasma membrane (biological process, GO:0019064)
- env: involved in, ISS

viral protein processing (biological process, GO:0019082)
- env: involved in, ISS

virion attachment to host cell (biological process, GO:0019062)
- env: involved in, ISS
